microRNA set: RAX2
Species: Homo sapiens
Database: miEAA, NPInter mature

microRNAs (5):
- hsa-miR-578
- hsa-miR-29b-1-5p
- hsa-miR-548c-3p
- hsa-miR-214-3p
- hsa-miR-218-1-3p
